negative regulation of gene expression, epigenetic
Nakaseomyces glabratus CBS 138, Gene Ontology annotations

An epigenetic process that silences gene expression at specific genomic regions through chromatin remodeling either by modifying higher order chromatin fiber structure, nucleosomal histones, or the cytosine DNA methylation.

Identifier: GO:0045814
Synonyms: down regulation of gene expression, epigenetic; down-regulation of gene expression, epigenetic; downregulation of gene expression, epigenetic
Parent terms: is a negative regulation of gene expression; is a epigenetic regulation of gene expression
Child terms with annotated genes: heterochromatin formation (28)
Aspect: biological process
Evidence codes: IEA electronic annotation

Genes annotated directly (1):
- BRE2 (Bre2p): acts upstream of or within, IEA

Further genes annotated to more specific terms (28):
- SIN3 (transcriptional regulator SIN3)
- HHT1 (histone H3)
- YDJ1 (type I HSP40 co-chaperone YDJ1)
- RPB2 (DNA-directed RNA polymerase II subunit RPB2)
- CAGL0F08569g
- SIR4 (chromatin-silencing protein SIR4)
- ABF1 (DNA-binding protein ABF1)
- YKU70 (ATP-dependent DNA helicase YKU70)
- SIR3 (chromatin-silencing protein SIR3)
- HSC82 (Hsp90 family chaperone HSC82)
- CAGL0F05621g
- CAGL0J08030g
- YKU80 (ATP-dependent DNA helicase YKU80)
- CAGL0C03047g
- CAGL0B03333g
- CAGL0E02585g
- RPD3 (histone deacetylase RPD3)
- CAGL0L11352g
- HHT2 (histone H3)
- HST1 (HST1)
- STH1 (RSC chromatin remodeling complex ATPase subunit STH1)
- SGF73 (deubiquitination module subunit SGF73)
- RIF1 (DNA-binding protein RIF1)
- CAGL0D05786g
- HST2 (histone deacetylase HST2)
- HHT3
- SIR2 (SIR2)
- HDA1 (histone deacetylase HDA1)
